Organism: Mus musculus
Source: miEAA, miRTarBase mature

microRNAs (2):
- mmu-miR-141-3p
- mmu-miR-200a-3p

microRNA set: MNX1
